Organism: Mus musculus
Source: RegNetwork

Targets (598):
1700022H16Rik, 1700052K11Rik, 1810010H24Rik, 2410137M14Rik, 4921504E06Rik, 4921531C22Rik, 4930441J16Rik, 4930599N23Rik, 4931402G19Rik, 4932441J04Rik, 5930403L14Rik, 9330158H04Rik, 9530027J09Rik, 9830132P13Rik, A930024E05Rik, Aak1, Abcg5, Adamts17, Adamtsl4, Add3, Adgrf5, Aff1, Agbl2, Agrn, Agtr2,
Amer1, Ankfy1, Ano1, Antxr1, Ap1s3, Apoa2, App, Areg, Arhgap24, Arhgef6, Asb2, Asf1b, Asic2, Atxn7, Atxn7l3, B2m, Bace1, BC024479, BC028528, BC067068, Bcl11a, Bdnf, Bex3, Bst2, Btbd18,
C1ra, Cacna1c, Calhm6, Ccbe1, Ccdc102a, Ccr10, Cd274, Cd40lg, Cd44, Cdk11b, Cdkn2b, Celf2, Cfap68, Cfap77, Cfap97, Chchd5, Chd4, Chmp5, Chst11, Cnot9, Col4a1, Creld2, Cspp1, Ctrl, Cxcl10,
Cxcl11, Cxcl16, Cyb561d1, Dap3, Ddx17, Dlg1, Dll1, Dlx1, Dlx4os, Dnaja2, Dpcd, Dtx3l, Dusp10, E130102H24Rik, E2f3, Eef1akmt1, Efcab9, Ehd4, Eif2ak1, Eif2ak2, Eif2ak3, Eif2ak4, Eif2s1, Elk4, Emc6,
Emx2, Epas1, Epyc, Eri3, Erich2, Esr1, Esrrg, Ets2, Etv4, Extl2, Eya1, F3, Fbxo22, Fcgr1, Fezf2, Fh1, Fign, Flrt2, Fmn1, Fmr1os, Fnip1, Fosl2, Foxl2os, Foxo4, Gata5os,
Gbp2b, Gbp3, Gdf10, Gemin7, Gins1, Gli3, Glra1, Gm10336, Gm10549, Gm13031, Gm16294, Gm16551, Gm1715, Gm20337, Gm3143, Gm5089, Gm6878, Gpr52, Gpsm3, Grhl1, Grina, Gse1, H2-Aa, H2-K1, H2-M1,
H2-M10.1, H2-M10.3, H2-M10.5, H2-M10.6, H2-M11, H2-M3, H2-M9, H2-Q1, H2-Q4, H2ac20, H3f3b, Hapstr2, Harbi1, Hectd2, Henmt1, Hlx, Hmx2, Hoxa11, Hoxc4, Hoxc9, Hsdl2, Icam1, Idh1, Ifi35, Ifna13,
Ifna4, Ifnb1, Ifng, Ift140, Igtp, Ikbip, Il12a, Il12b, Il15ra, Il17rc, Il27, Il6, Inppl1, Insm2, Ipcef1, Irf2, Irf4, Irf5, Irf6, Irf7, Irf8, Irf9, Irgm1, Isg15, Itgb1bp2,
Kank4, Kash5, Kcne1, Kcnn2, Kif13b, Kl, Kynu, L3mbtl3, Large2, Ldb2, Lgals3bp, Lgr4, Lin9, Lipn, Lmo1, Lncbate10, Lonrf3, Lrrk1, Ltbp2, Ly6g6f, Ly86, Madd, Map3k11, Mapk1ip1l, Mapk6,
Mdh1b, Mef2a, Meox2, Mgme1, Mir1907, Mir1949, Mir195b, Mir1962, Mir196b, Mir207, Mir2136, Mir3572, Mir375, Mir3961, Mir3966, Mir451b, Mir466q, Mir496b, Mir5098, Mir5100, Mir5119, Mir5131, Mir5135, Mir568, Mir6238,
Mir6244, Mir6345, Mir6353, Mir6376, Mir6377, Mir6382, Mir6395, Mir6410, Mir6414, Mir6420, Mir6538, Mir706, Mir707, Mir761, Mir877, mmu-let-7a-1-3p, mmu-let-7a-5p, mmu-let-7d-5p, mmu-let-7f-1-3p, mmu-let-7f-2-3p, mmu-let-7f-5p, mmu-miR-106b-3p, mmu-miR-106b-5p, mmu-miR-1199-5p, mmu-miR-1249-3p,
mmu-miR-1249-5p, mmu-miR-126-3p, mmu-miR-126-5p, mmu-miR-130b-3p, mmu-miR-130b-5p, mmu-miR-132-3p, mmu-miR-132-5p, mmu-miR-133a-3p, mmu-miR-133a-5p, mmu-miR-137-3p, mmu-miR-137-5p, mmu-miR-148b-3p, mmu-miR-148b-5p, mmu-miR-151-3p, mmu-miR-151-5p, mmu-miR-183-3p, mmu-miR-183-5p, mmu-miR-1843a-3p, mmu-miR-1843a-5p, mmu-miR-186-3p, mmu-miR-186-5p, mmu-miR-187-3p, mmu-miR-187-5p, mmu-miR-1894-3p, mmu-miR-1894-5p,
mmu-miR-192-3p, mmu-miR-192-5p, mmu-miR-194-2-3p, mmu-miR-194-5p, mmu-miR-1940, mmu-miR-1957b, mmu-miR-1968-3p, mmu-miR-1968-5p, mmu-miR-196b-3p, mmu-miR-196b-5p, mmu-miR-212-3p, mmu-miR-212-5p, mmu-miR-214-3p, mmu-miR-214-5p, mmu-miR-219-1-3p, mmu-miR-219-5p, mmu-miR-221-3p, mmu-miR-221-5p, mmu-miR-222-3p, mmu-miR-222-5p, mmu-miR-23a-3p, mmu-miR-23a-5p, mmu-miR-24-2-5p, mmu-miR-24-3p, mmu-miR-25-3p,
mmu-miR-25-5p, mmu-miR-26a-1-3p, mmu-miR-26a-5p, mmu-miR-27a-3p, mmu-miR-27a-5p, mmu-miR-297b-3p, mmu-miR-297b-5p, mmu-miR-297c-3p, mmu-miR-297c-5p, mmu-miR-301b-3p, mmu-miR-301b-5p, mmu-miR-3061-3p, mmu-miR-3061-5p, mmu-miR-3066-3p, mmu-miR-3066-5p, mmu-miR-3073a-3p, mmu-miR-3073a-5p, mmu-miR-3081-3p, mmu-miR-3081-5p, mmu-miR-3084-3p, mmu-miR-3084-5p, mmu-miR-3107-3p, mmu-miR-3107-5p, mmu-miR-3113-3p, mmu-miR-3113-5p,
mmu-miR-335-3p, mmu-miR-335-5p, mmu-miR-34b-3p, mmu-miR-34b-5p, mmu-miR-34c-3p, mmu-miR-34c-5p, mmu-miR-3572-3p, mmu-miR-3572-5p, mmu-miR-375-3p, mmu-miR-375-5p, mmu-miR-376b-3p, mmu-miR-376b-5p, mmu-miR-376c-3p, mmu-miR-376c-5p, mmu-miR-378a-3p, mmu-miR-378a-5p, mmu-miR-384-3p, mmu-miR-384-5p, mmu-miR-423-3p, mmu-miR-423-5p, mmu-miR-449a-3p, mmu-miR-449a-5p, mmu-miR-449b, mmu-miR-449c-3p, mmu-miR-449c-5p,
mmu-miR-450a-1-3p, mmu-miR-450a-2-3p, mmu-miR-450a-5p, mmu-miR-450b-3p, mmu-miR-450b-5p, mmu-miR-466a-3p, mmu-miR-466a-5p, mmu-miR-466b-3p, mmu-miR-466b-5p, mmu-miR-466d-3p, mmu-miR-466d-5p, mmu-miR-467a-3p, mmu-miR-467a-5p, mmu-miR-467d-3p, mmu-miR-495-3p, mmu-miR-495-5p, mmu-miR-509-3p, mmu-miR-509-5p, mmu-miR-511-3p, mmu-miR-511-5p, mmu-miR-5129-3p, mmu-miR-5129-5p, mmu-miR-542-3p, mmu-miR-542-5p, mmu-miR-582-3p,
mmu-miR-582-5p, mmu-miR-6392-3p, mmu-miR-6392-5p, mmu-miR-6537-3p, mmu-miR-6537-5p, mmu-miR-654-3p, mmu-miR-654-5p, mmu-miR-667-3p, mmu-miR-667-5p, mmu-miR-669a-3p, mmu-miR-669a-5p, mmu-miR-669c-3p, mmu-miR-669c-5p, mmu-miR-669m-3p, mmu-miR-669m-5p, mmu-miR-676-3p, mmu-miR-676-5p, mmu-miR-692, mmu-miR-7a-1-3p, mmu-miR-7a-5p, mmu-miR-877-3p, mmu-miR-877-5p, mmu-miR-93-3p, mmu-miR-93-5p, mmu-miR-96-3p,
mmu-miR-96-5p, mmu-miR-98-3p, mmu-miR-98-5p, Mnmip1, Morf4l1-ps1, Morrbid, Moxd1, Mpp7, Mrgprd, Mrpl32, Mrps23, Mt2, Ncoa7, Nelfb, Neto1, Nfix, Nol4, Nuggc, Oas1d, Oas1e, Oas1f, Oas1h, Oas3, Oasl1, Or10g6,
Or4e2, Or4m1, Or6x1, Osm, Otc, Otx1, Otx2, P2rx3, Pank1, Parp14, Pax6, Pbx2, Pcdh7, Pcdhb1, Peak1, Pias3, Piezo1, Pigv, Pik3r1, Pitx3, Pkn1, Pkp4, Plekhf2, Plekhh3, Plxnc1,
Pml, Polh, Polr2a, Ppp1r14c, Ppp1r1a, Prdm16, Prickle2, Prkacb, Prl, Prpf19, Psma3, Psmb10, Psme2, Ptbp2, Pus3, Ralyl, Rbm26, Rcan1, Rcn1, Rergl, Rgs7bp, Rhobtb3, Rorb, Rpl37a, Rtp4,
Runx1t1, Rybp, Sall1, Sat1, Serpini1, Sfn, Sh2d4b, Sharpin, Six3, Slc38a2, Smad6, Smarcd2, Smarcd3, Snora19, Snora81, Snord11, Snord2, Sorbs1, Sp110, Sp8, Spa17, Spaca3, Spata7, Sppl2a, Spred2,
Srek1, Sros1, Srr, Stat1, Stat3, Stat4, Stat5b, Ston2, Stpg3, Sumo1, Tap1, Tapbp, Tas1r1, Tbk1, Tbx15, Tent5a, Tfg, Tgfb3, Tgif1, Tgoln2, Them6, Tle3, Tmem140, Tmem209, Tmem231,
Tmem38a, Tmem51os1, Tmem69, Tmprss11d, Tmtc2, Tnfrsf4, Tob1, Tom1l1, Tppp2, Triap1, Trim44, Trmt6, Trp63, Trpm3, Tshz1, Tspan5, Tspan6, Tsx, Ttc33, Twist2, Tysnd1, Ubd, Ube2i, Usp18, Usp9x,
Vac14, Vcam1, Vps11, Vps26b, Vstm2b, Wbp4, Wdr44, Wdr47, Wdr95, Xkrx, Xpo6, Xylt1, Ylpm1, Ywhag, Zbtb20, Zeb2os, Zfhx3, Zfp202, Zfyve1, Zmynd8, Znfx1, Zpbp2, Zyx

Regulator: Irf1 (interferon regulatory factor 1)
